Gene set: heart trabecula morphogenesis
Species: Homo sapiens
Database: Harmonizome dataset GO Biological Process Annotations 2023
Description: The process of shaping a trabecula in the heart. A trabecula is a small, often microscopic, tissue element in the form of a small beam, strut or rod, which generally has a mechanical function. Trabecula are usually but not necessarily, composed of dense collagenous tissue. (Gene Ontology, GO_0061384)
Link: http://amigo.geneontology.org/amigo/term/GO_0061384
Set type: biological process
Association: gene-biological process associations from curated gene annotations
Measurement: association by literature curation

Genes (19):
- ADGRG6 (adhesion G protein-coupled receptor G6)
- BMP10 (bone morphogenetic protein 10)
- BMP5 (bone morphogenetic protein 5)
- BMP7 (bone morphogenetic protein 7)
- BMPR1A (bone morphogenetic protein receptor type 1A)
- DLL4 (delta like canonical Notch ligand 4)
- ENG (endoglin)
- FKBP1A (FKBP prolyl isomerase 1A)
- HEY1 (hes related family bHLH transcription factor with YRPW motif 1)
- NOG (noggin)
- NOTCH1 (notch receptor 1)
- NRG1 (neuregulin 1)
- POLR2D (RNA polymerase II subunit D)
- RBPJ (recombination signal binding protein for immunoglobulin kappa J region)
- S1PR1 (sphingosine-1-phosphate receptor 1)
- TEK (TEK receptor tyrosine kinase)
- TGFB2 (transforming growth factor beta 2)
- TGFBR1 (transforming growth factor beta receptor 1)
- TGFBR3 (transforming growth factor beta receptor 3)
